Organism: Rattus norvegicus
Source: Gene Ontology annotations
Aspect: molecular function
Evidence codes: IBA biological aspect of ancestor; IDA direct assay; IEA electronic annotation; IMP mutant phenotype; ISO sequence orthology; ISS sequence or structural similarity

Genes annotated directly (8):
- Kmt5c (lysine methyltransferase 5C): enables, ISS; IEA; ISO
- Tfb1m (transcription factor B1, mitochondrial): enables, ISS; IEA; ISO
- Zcchc4 (zinc finger CCHC-type containing 4): enables, ISS; ISO
- Gnmt (glycine N-methyltransferase): enables, IMP PMID:10756111; IBA
- Kmt5b (lysine methyltransferase 5B): enables, ISS; ISO
- Prmt1 (protein arginine methyltransferase 1): enables, IDA PMID:12737817; ISS; ISO
- Tsr3 (TSR3 ribosome maturation factor): enables, IEA
- Setd6 (SET domain containing 6, protein lysine methyltransferase): enables, ISS; ISO

Genes annotated directly: enables, ISO (7):
Hemk2 Pcif1 Prmt8 Samtor Spout1 Suv39h2 Tpmt

Genes annotated directly: enables, IEA; ISO (6):
- Mettl17 (methyltransferase like 17)
- Mocs1 (molybdenum cofactor synthesis 1)
- Mettl3 (methyltransferase 3, N6-adenosine-methyltransferase complex catalytic subunit)
- Cbs (cystathionine beta synthase)
- Mettl5 (methyltransferase 5, N6-adenosine)
- Ftsj1 (FtsJ RNA 2'-O-methyltransferase 1)

Shown not to apply (1):
- Mettl14 (methyltransferase 14, N6-adenosine-methyltransferase non-catalytic subunit): enables, ISO

GO term: S-adenosyl-L-methionine binding
Binding to S-adenosyl-L-methionine.
Identifier: GO:1904047
Parent terms: is a cation binding; is a sulfur compound binding
